CCAAT-binding factor complex
Candida tropicalis MYA-3404, Gene Ontology annotations

A heteromeric transcription factor complex that binds to the CCAAT-box upstream of promoters; functions as both an activator and a repressor, depending on its interacting cofactors. Typically trimeric consisting of NFYA, NFYB and NFYC subunits. In Saccharomyces, it activates the transcription of genes in response to growth in a nonfermentable carbon source and consists of four known subunits: HAP2, HAP3, HAP4 and HAP5.

Identifier: GO:0016602
Parent terms: is a RNA polymerase II transcription regulator complex
Aspect: cellular component
Evidence codes: IEA electronic annotation

Genes annotated directly (3):
- HAP2 (Hap2p): part of, IEA
- HAP43 (Hap43p): part of, IEA
- HAP5 (Hap5p): part of, IEA
